muscle cell differentiation
Mus musculus, miEAA, miRPathDB GO Biological process mature

microRNAs (2):
- mmu-miR-2861
- mmu-miR-142a-5p
